GO term: negative regulation of actin filament polymerization
Species: Dictyostelium discoideum
Database: Gene Ontology annotations
Description: Any process that stops, prevents, or reduces the frequency, rate or extent of actin polymerization.
Identifier: GO:0030837
Synonyms: down regulation of actin filament polymerization; down-regulation of actin filament polymerization; downregulation of actin filament polymerization; negative regulation of actin polymerization
Parent terms: is a regulation of actin filament polymerization; is a negative regulation of protein polymerization; is a negative regulation of cytoskeleton organization; is a negative regulation of supramolecular fiber organization
Regulates: negatively regulates actin filament polymerization
Child terms with annotated genes: actin filament capping (11)
Aspect: biological process
Evidence codes: IDA direct assay; IEA electronic annotation; IEP expression pattern; IMP mutant phenotype; TAS traceable author statement

Genes annotated directly (13):
- pdeD (beta-lactamase domain-containing protein): acts upstream of or within, IMP (part of response to cAMP) PMID:29626371
- gapA (IQGAP-related protein): acts upstream of or within, IMP PMID:20375144
- elmoA (engulfment and cell motility ELM family protein): acts upstream of or within, IMP PMID:18854143
- proB (profilin II): acts upstream of or within, IMP PMID:7954798 | involved in, IDA PMID:17467078; IEA
- DDB_G0283827 (WASP-related protein): involved in, IMP (part of response to cAMP) PMID:32524343
- twfA (A6 family protein kinase): involved in, IEA
- rapgap1 (RapGAP/RanGAP domain-containing protein): acts upstream of or within, IEP PMID:18039932
- proA (profilin I): acts upstream of or within, IMP PMID:7954798 | involved in, IDA PMID:17467078; IEA
- proC (profilin III): acts upstream of or within, TAS PMID:15726806 | involved in, IDA PMID:17467078; IEA
- mhcA (myosin II heavy chain): involved in, IMP PMID:15894626
- DDB_G0276221 (hypothetical protein): involved in, IMP (part of phagosome reneutralization) PMID:23369714
- tsuA (ULK family protein kinase): acts upstream of or within, IMP PMID:18708585
- DDB_G0287875 (ras association domain-containing protein): acts upstream of or within, IMP PMID:23135995

Further genes annotated to more specific terms (10):
acpA, acpB, gnrA, gnrB, gnrC, sevA, vilA, vilB, vilC, vilD
